GO term: alpha-glucoside transport
Species: Macaca mulatta
Database: Gene Ontology annotations
Description: The directed movement of alpha-glucosides into, out of or within a cell, or between cells, by means of some agent such as a transporter or pore. Alpha-glucosides are glycosides in which the sugar group is a glucose residue, and the anomeric carbon of the bond is in an alpha configuration.
Identifier: GO:0000017
Parent terms: is a glucoside transport
Aspect: biological process
Evidence codes: IEA electronic annotation

Genes annotated directly (2):
- SLC5A2 (solute carrier family 5 member 2): involved in, IEA
- SLC5A1 (solute carrier family 5 member 1): involved in, IEA
